ramosetron
Homo sapiens, Probes & Drugs

Targets (13):
- ADRA2A (adrenoceptor alpha 2A): cellular pActivity 5.37
- ADRA2B (adrenoceptor alpha 2B): biochemical pActivity 6.47
- ADRA2C (adrenoceptor alpha 2C): biochemical pActivity 4.96
- GABRA1 (gamma-aminobutyric acid type A receptor subunit alpha1): biochemical pActivity 4.77
- HTR2B (5-hydroxytryptamine receptor 2B): cellular pActivity 4.7
- HTR3A (5-hydroxytryptamine receptor 3A): antagonist; biochemical pActivity 9.9
- HTR3B (5-hydroxytryptamine receptor 3B): antagonist; drug target
- HTR3C (5-hydroxytryptamine receptor 3C): antagonist; drug target
- HTR3D (5-hydroxytryptamine receptor 3D): antagonist; drug target
- HTR3E (5-hydroxytryptamine receptor 3E): antagonist; drug target
- KCNH2 (potassium voltage-gated channel subfamily H member 2): biochemical pActivity 5.33
- OPRK1 (opioid receptor kappa 1): biochemical pActivity 4.77
- SLC6A4 (solute carrier family 6 member 4): biochemical pActivity 5.41
